# GNF-Pf-3464 TTD 00008265

Organism: Homo sapiens
Source: Enrichr library DSigDB
Set type: genes related to a drug: targets, kinase assay hits, perturbation signatures and literature links
Resource: http://tanlab.ucdenver.edu/DSigDB/DSigDBv1.0/

Genes (24):
ALOX15 APBA1 BAZ2B CACNA1B COPS5 CYP2C19 CYP2C9 DLD DNMT1 EIF4H GAPDH GSK3A HSD17B10 KDM4A PABPC1 PAFAH2 PHOSPHO1 PLA2G7 POLB PRMT1 PSIP1 PSMD14 UHRF1 VDR
